Organism: Mus musculus
Source: Mouse Genome Informatics, Mammalian Phenotype annotations of single-gene genotypes

Genes whose perturbation gives this phenotype (4):
- Disp1 (dispatched RND transporter family member 1): Disp1<icb>/Disp1<tm1Amc> PMID:15269168
- Dyrk2 (dual-specificity tyrosine phosphorylation regulated kinase 2): Dyrk2<tm1.1Kyos>/Dyrk2<tm1.1Kyos> PMID:32758357
- Nkx3-2 (NK3 homeobox 2): Nkx3-2<tm1(cre)Wez>/Nkx3-2<tm1(cre)Wez> PMID:19208343
- Nosip (nitric oxide synthase interacting protein): Nosip<Gt(OST138992)Lex>/Nosip<Gt(OST138992)Lex> PMID:25546391

Phenotype: absent basisphenoid bone
absence of the part of the base of the cranium found between the basioccipital and the presphenoid bone
Identifier: MP:0008385
Parent terms: is a abnormal basisphenoid bone morphology; is a decreased facial bone number
